Organism: Homo sapiens
Source: Enrichr library PFOCR Pathways 2023
Set type: genes read from a pathway figure of a published paper
Resource: https://pfocr.wikipathways.org/

Genes (17):
- FOS (Fos proto-oncogene, AP-1 transcription factor subunit)
- JUND (JunD proto-oncogene, AP-1 transcription factor subunit)
- MPI (mannose phosphate isomerase)
- SRI (sorcin)
- MAX (MYC associated transcriptional regulator X)
- GCK (glucokinase)
- EGF (epidermal growth factor)
- NLK (nemo like kinase)
- CD14 (CD14 molecule)
- NGF (nerve growth factor)
- CR2 (complement C3d receptor 2)
- TNF (tumor necrosis factor)
- FAS (Fas cell surface death receptor)
- EGFR (epidermal growth factor receptor)
- MYC (MYC proto-oncogene, bHLH transcription factor)
- MOS (MOS proto-oncogene, serine/threonine kinase)
- ATF2 (activating transcription factor 2)

Gene set: PMC3151497 F3
Study: PMC3151497
